# axon terminus

Organism: Caenorhabditis elegans
Source: Gene Ontology annotations
Aspect: cellular component
Evidence codes: IBA biological aspect of ancestor; IDA direct assay

Terminal inflated portion of the axon, containing the specialized apparatus necessary to release neurotransmitters. The axon terminus is considered to be the whole region of thickening and the terminal button is a specialized region of it.

Genes annotated directly (4):
- shw-1 (BTB domain-containing protein): is active in, IBA
- unc-16 (JNK-interacting protein): located in, IDA PMID:23633144
- shw-3 (BTB domain-containing protein): is active in, IBA
- egl-36 (Potassium voltage-gated channel protein egl-36): is active in, IBA

Further genes annotated to more specific terms (8):
- apd-3 (AP-3 complex subunit delta;AP-3 complex subunit delta domain-containing protein)
- cat-1 (Major facilitator superfamily (MFS) profile domain-containing protein)
- cpx-1 (Putative complexin-1)
- dnj-14 (J domain-containing protein)
- hen-1 (HEsitatioN behavior)
- T14E8.2 (uncharacterized protein)
- unc-13 (Phorbol ester/diacylglycerol-binding protein unc-13;Protein kinase C)
- unc-17 (Vesicular acetylcholine transporter unc-17)

Identifier: GO:0043679
Synonyms: axon terminal; nerve ending
Parent terms: is a neuron projection terminus; is a presynapse; part of distal axon
Child terms with annotated genes: terminal bouton (8)
